Life stage: 544 min post first-cleavage Ce
Species: Caenorhabditis elegans
Database: WormBase development annotations
Description: The time period encompassing the 544th minute post first cleavage at 20 Centigrade with respect to Sulston's lineage tree.
Identifier: WBls:0000655
Parent terms: is a occurrent; is a C. elegans life stage occurring during 3-fold embryo; part of 3-fold embryo Ce

Genes expressed at this stage: WBPaper00040986 (56):
alr-1, ama-1, attf-4, C25D7.10, C50F7.5, cdc-5L, ceh-16, ceh-21, ceh-41, ceh-43, ceh-6, cep-1, cnd-1, dhhc-10, die-1, dsl-1, egl-27, egl-5, elt-1, elt-6, eor-1, F21D5.9, fkh-4, gadr-1, ges-1,
glp-1, lin-26, lin-39, lsy-27, mab-5, madf-10, mnm-2, moe-3, myrf-2, nfyb-1, nhr-171, nhr-23, nhr-25, nhr-49, nhr-68, nhr-69, pal-1, pgp-3, pha-4, R144.3, rad-54.L2, rbm-26, saeg-2, sdz-28, sup-37,
swsn-7, tbx-8, tps-2, ttx-3, unc-130, zip-8
